EIF3FP3 (Homo sapiens): relations recorded in curated interaction databases

EIF3FP3 interacts with EIF3F (BioGRID) [PMID 19615732]; EIF3H (BioGRID) [PMID 19615732].